Organism: Homo sapiens
Source: ChEA3 tissue library, brain
Content: genes co-expressed with the factor in samples of this tissue

Co-expressed genes (300):
CTD-2525I3.8, OR4D6, MRPS16P1, RP11-342M3.2, C14orf180, AC005779.2, ZBED10P, COX5BP3, BANF1P4, ZNF134, RP11-12A20.8, AP000641.1, SPATA46, ZNF473, EVI2B, AL022578.1, PHIP, EIF4E2, MRPL53P1, ARG1, SLC5A1, VN1R76P, KRTAP3-1, THUMPD1, MAB21L4,
WTAP, COX17P1, CASP2, CTD-2554C21.2, MMS22L, STMN1, BMS1P2, LDHAL6CP, BARD1, ACVR2A, AC007906.1, NFIA, RDH16, EIF4E, PTBP2, NFIB, ALPK1, ADH4, RP11-572P18.1, NUDT13, CLN5, HTN1, ANP32E, CLLU1, LINC02898,
HMGB1, RP11-453N18.1, VDAC3, MAP2K4P1, CHD9, ZNF638, ACSM2A, KRT18P31, NPIPA7, ZNF286A, HSPE1-MOB4, ZNF292, NAV3, THOC2, ZBTB10, GNRHR, MT1XP1, BCL11A, TCP11L2, PARP15, FAM111A, TRA2A, CKS2, TECRL, IDH1,
CRACR2A, KCNE4, RANBP17, NAIP, MRPL42, HSP90AA1, ASTN2, BCLAF1, RP1-76C18.1, NUCLEOLINP1, REXO1L1P, TCAF2, PROX2, USP32, CTA-215D11.4, HTRA4, TOB1, ARID2, OCLN, TCF4, ORC4, TMEM209, TPH2, AKR1B15, MIER1,
ARID4A, C12orf60, GALR1, RP11-749H20.3, RPL7L1P10, ZNF518B, RP4-635E18.9, CSNK1A1, KANSL1, CYSLTR1, C18orf54, ASB3, LCLAT1, TMEM236, FOXG1, CHD1, LRRIQ1, AC008565.1, ESD, ZNF532, NAA15, RP11-307A17.2, ZC3H11D, RAD51AP1, AEBP2,
ANKRD20A19P, RP5-1000K24.2, TRAPPC13, RP11-79D8.2, ZNF471, LDHB, C1orf56, CNTLN, AL023806.1, GCSAML, PRDM14, XRRA1, HTN3, SRSF3, NUP107, SLC30A2, POTEC, REST, RP11-673C5.1, CREB5, H3-3B, RP11-153M7.3, SLFN12L, UGT1A1, ZNF850,
KIF20B, GABPB2, ORC3, TEX35, SMC2, TLK1, SRSF6, CNOT9, NBEAP1, ALG10B, ATP10B, NOSTRIN, PDK1, WEE1, BNIP3L, ZNF577, UGT2A1, SYNE2, ANKRD36C, SF3B1, SAR1A, ICE2, AP002962.1, CFAP69, PPP6R3,
TIMM23B, HIF1A, ZNF121, TBC1D32, FSIP2, PUS7L, TMEM33, EPPIN, GNAI3, ACTL6A, CAPZA1, RP11-368J21.3, ZNF562, LRRC25, PCF11, ROCK1, IYD, ASPM, PCMTD1, LSM12, NUF2, FBXO48, SMC3, CLK1, ETNK1,
MDM4, ZPBP2, TRIM59, AL365202.1, TMEM182, EGFEM1P, MTPAP, CFTR, NXNL2, CAPS2, KMT2E, GOLGA2P5, MTF2, BRWD3, PRIM1, ABHD10, NIBAN3, RP11-203I2.2, RARS1, TMEM212, RP11-526A4.1, DHX36, PPP1R36, VNN3P, DPYSL2,
CEP162, RP11-384K6.6, NDC80, CLEC4C, ITGB3BP, SLF1, RP11-626I20.1, RP3-363L9.1, PTPN7, CEP152, ZMAT1, ANKRD10, DELEC1, MCTP2, PPIG, ZNF626, TRAPPC3L, SRPRB, PPIP5K2, KIF14, IGFL4, SLC22A25, ANKRD22, RP11-551L14.4, NOS2P2,
ADNP, CHIT1, PROM2, ERO1A, FYB2, STRN3, HBP1, SREK1, AC109486.1, THRAP3, CWC22, SBNO1, GIPR, DCLRE1C, RPS4XP5, CLCN3P1, AMD1P4, SFT2D2, BAG4, RP11-10O17.1, TMPRSS11B, SHISA9, C5orf22, CAPZA2, NHSL1,
OR13C1P, ZBTB43, DOCK11, DDX5, EFCAB3, UBA6, RPL17P50, KMT2C, SACK1F, CCAR1, PRKD3, PABPC1P3, ANKLE1, WFDC1, RPAP2, TGFBR1, TMEM154, FGD4, MAPK1IP1L, HNRNPA1P7, DDIAS, UBE2V1P1, RIF1, CALM2, BUB1

Transcription factor: TOPORS (TOP1 binding arginine/serine rich protein, E3 ubiquitin ligase)
